Organism: Mus musculus
Source: RegNetwork

Targets (3):
Ewsr1, Nfe2, Tcf3

Regulator: Trip4 (thyroid hormone receptor interactor 4)
